Organism: Rattus norvegicus
Source: Rat Genome Database disease ontology annotations
Evidence codes: ISO sequence orthology

Genes annotated directly (9):
- Ngly1 (N-glycanase 1): ISO from ClinVar PMID:24651605
- Gabrg2 (gamma-aminobutyric acid type A receptor subunit gamma 2): ISO from ClinVar PMID:25741868
- Dlat (dihydrolipoamide S-acetyltransferase): ISO from ClinVar PMID:25741868
- Itpa (inosine triphosphatase): ISO from ClinVar PMID:25741868
- Foxg1 (forkhead box G1): ISO from ClinVar PMID:1356269
- Deaf1 (DEAF1 transcription factor): ISO from ClinVar PMID:25741868
- Kif1a (kinesin family member 1A): ISO from ClinVar PMID:25265257
- Ankh (ANKH inorganic pyrophosphate transport regulator): ISO from ClinVar PMID:25741868
- Wdr73 (WD repeat domain 73): ISO from ClinVar PMID:25741868

Further genes annotated to more specific terms (3):
- Kremen1 (kringle containing transmembrane protein 1)
- Nkx2-1 (NK2 homeobox 1)
- Aco2 (aconitase 2)

Disease: Athetosis
A dyskinesia characterized by an inability to maintain the fingers, toes, tongue, or other body parts in a stable position, resulting in continuous slow, sinusoidal, and flowing involuntary movements. This condition is frequently accompanied by CHOREA, where it is referred to as choreoathetosis. Athetosis may occur as a manifestation of BASAL GANGLIA DISEASES or DRUG TOXICITY. (From Adams et al., Principles of Neurology, 6th ed, p76)
Identifier: DOID:9008739
Synonyms: Athetoid Movement; Athetoid Movements; Athetoses; Hammond's Disease; Hammond Disease
Parent terms: is a Dyskinesias
Child terms with annotated genes: infantile cerebellar-retinal degeneration (2); Brain-Lung-Thyroid Syndrome (1)
